Organism: Mus musculus
Source: singleCellBase
Tissue: Breast

Markers, PMID 30042390 (2):
- Pecam1 (platelet/endothelial cell adhesion molecule 1)
- Cd34 (CD34 antigen)

Markers, PMID 31152164 (1):
- Pecam1 (platelet/endothelial cell adhesion molecule 1)

Markers, PMID 32455670 (2):
Mcam, Pecam1

Cell type: Endothelial cells, Breast
Papers: Targeting stromal remodeling and cancer stem cell plasticity overcomes chemoresistance in triple negative breast cancer | High-throughput single-cell ChIP-seq identifies heterogeneity of chromatin states in breast cancer | Single-Cell Transcriptomic Analysis of Tumor-Derived Fibroblasts and Normal Tissue-Resident Fibroblasts Reveals Fibroblast Heterogeneity in Breast Cancer
